Organism: Mus musculus
Source: miEAA, miRBase Chromosomes mature

microRNAs (95):
mmu-miR-7240-3p, mmu-miR-1968-3p, mmu-miR-7068-5p, mmu-miR-486b-5p, mmu-miR-7077-5p, mmu-miR-27a-5p, mmu-miR-24-2-5p, mmu-miR-7065-3p, mmu-miR-7074-3p, mmu-miR-8111, mmu-miR-7068-3p, mmu-miR-7065-5p, mmu-miR-6769b-5p, mmu-miR-7240-5p, mmu-miR-28b, mmu-miR-7072-3p, mmu-miR-8110, mmu-miR-7078-5p, mmu-miR-7076-3p, mmu-miR-3108-3p, mmu-miR-709, mmu-miR-7080-5p, mmu-miR-7237-3p, mmu-miR-21c, mmu-miR-7654-5p,
mmu-miR-328-3p, mmu-miR-710, mmu-miR-7073-5p, mmu-miR-3074-5p, mmu-miR-7075-3p, mmu-miR-1199-3p, mmu-miR-1903, mmu-miR-23a-3p, mmu-miR-7071-5p, mmu-miR-23a-5p, mmu-miR-7070-5p, mmu-miR-3473d, mmu-miR-7071-3p, mmu-miR-7074-5p, mmu-miR-3106-3p, mmu-miR-7666-3p, mmu-miR-486a-5p, mmu-miR-383-3p, mmu-miR-6396, mmu-miR-9768-5p, mmu-miR-1966-5p, mmu-miR-7075-5p, mmu-miR-7069-3p, mmu-miR-1969, mmu-miR-7687-5p,
mmu-miR-181c-5p, mmu-miR-7069-5p, mmu-miR-7078-3p, mmu-miR-138-2-3p, mmu-miR-138-5p, mmu-miR-140-3p, mmu-miR-1968-5p, mmu-miR-6395, mmu-miR-7687-3p, mmu-miR-7237-5p, mmu-miR-3074-2-3p, mmu-miR-328-5p, mmu-miR-1966-3p, mmu-miR-3106-5p, mmu-miR-383-5p, mmu-miR-181c-3p, mmu-miR-7072-5p, mmu-miR-8108, mmu-miR-7076-5p, mmu-miR-140-5p, mmu-miR-7070-3p, mmu-miR-7066-3p, mmu-miR-181d-3p, mmu-miR-1668, mmu-miR-7666-5p,
mmu-miR-24-3p, mmu-miR-8109, mmu-miR-6769b-3p, mmu-miR-1967, mmu-miR-7073-3p, mmu-miR-7080-3p, mmu-miR-9768-3p, mmu-miR-486a-3p, mmu-miR-486b-3p, mmu-miR-7067-3p, mmu-miR-7079-3p, mmu-miR-7066-5p, mmu-miR-7654-3p, mmu-miR-3108-5p, mmu-miR-181d-5p, mmu-miR-1199-5p, mmu-miR-7077-3p, mmu-miR-27a-3p, mmu-miR-7067-5p, mmu-miR-7079-5p

microRNA set: Chromosome 8
